# spindle organization

Organism: Rattus norvegicus
Source: Gene Ontology annotations
Aspect: biological process
Evidence codes: IBA biological aspect of ancestor; IEA electronic annotation; ISO sequence orthology; ISS sequence or structural similarity

A process that is carried out at the cellular level which results in the assembly, arrangement of constituent parts, or disassembly of the spindle, the array of microtubules and associated molecules that forms between opposite poles of a eukaryotic cell during DNA segregation and serves to move the duplicated chromosomes apart.

Genes annotated directly (10):
- Aunip (aurora kinase A and ninein interacting protein): involved in, ISS; IBA; ISO
- Aurka (aurora kinase A): involved in, ISO
- Cenpe (centromere protein E): involved in, IEA
- Cep72 (centrosomal protein 72): involved in, IBA; IEA; ISO
- Kif11 (kinesin family member 11): involved in, ISO
- Knstrn (kinetochore-localized astrin/SPAG5 binding protein): involved in, IEA; ISS; IBA; ISO
- Ntmt1 (N-terminal Xaa-Pro-Lys N-methyltransferase 1): involved in, ISS; IBA; ISO
- Rgs14 (regulator of G-protein signaling 14): involved in, ISS; IBA; IEA; ISO
- Spag5 (sperm associated antigen 5): involved in, ISO
- Trim36 (tripartite motif-containing 36): involved in, IBA; IEA; ISO

Genes annotated directly: involved in, IEA; ISO (6):
- Aspm (assembly factor for spindle microtubules)
- Kiz (kizuna centrosomal protein)
- Ckap5 (cytoskeleton associated protein 5)
- Chd3 (chromodomain helicase DNA binding protein 3)
- Aurkb (aurora kinase B)
- Uvrag (UV radiation resistance associated)

Genes annotated directly: acts upstream of or within, ISO (4):
- Ranbp1l1 (RAN binding protein 1 like 1)
- Ranbp1 (RAN binding protein 1)
- Pcnt (pericentrin)
- Sugt1 (SGT1 assembly cochaperone of MIS12 kinetochore complex)

Further genes annotated to more specific terms (165):
Mapre1, Kansl1, Aurkc, Spc25, Cdkl5, Cltc, Cenpv, Pde4dip, Espl1, Tubb6, Cep63, Sbds, Hdac3, Katnal2, Ccdc69, Chek2, Mybl2, Gpsm2, Spice1, Clasp2, Kif3b, Tacc1, Ccdc61, Mzt1, Incenp,
Dync1h1, Eml1, Washc5, Kansl3, Ccnb1, Kif4a, Abraxas2, Rab11a, Tppp, Flna, Tbce, Nudc, Prc1, Haus3, Bccip, Ndc80, Tubb4a, Dcaf13, Washc1, Kif15, Plk1, Aaas, Kpnb1, Haus1, Ccnb2,
Poldip2, Csnk1d, Cdk1, Ilk, Nuf2, Dicer1, Tubgcp6, Prickle1, Khdc3, Plk2, Cep57, Tubgcp5, Tubb5, Bcas2, Map9, Fam110a, Misp, Tpx2, Tubgcp3, Cep57l1, Tubb1, Ska3, Vcp, Septin1, Wapl,
Arhgef10, Haus6, Tacc2, Dctn6, Dctn2, Ino80, Ezr, Cep192, Mapre2, Ska1, Wrap73, Cenph, Haus8, Stmn1, Nin, Kif2a, Gtf2b, Stil, Mos, Racgap1, Golga2, Stag1, Map4, Ska2, Stard9,
Fbxo5, Cpap, Tubgcp4, Lsm14a, Pibf1, Haus4, Dlg1, Ppp2r1a, Cep126, Kif23, Spast, Tubb4b, Lzts2, Mastl, Ddb1, Atrx, Clasp1, Rps3l1, Plk3, Cep120, Mlh1, Tubg2, Poc1a, Wdr62, Abraxas1,
Sac3d1, Mei1, Rcc1, Haus2, Birc5, Stag2, Ncor1, Smc1a, Map10, Rangrf, Uhrf1, Map1s, Kifc1, Afg2b, Rps3, Tubb3, Cdc20, Asb7, Numa1, Pten, Ints13, Ccdc66, Tacc3, Ckap2l, Poln,
Ppp2r1b, Tubg1, Haus7, Cfap100, Efhc1, Smc3, Mapre3, Myh9, Nek2, Kash5, Fbxo30, Zfp207, Limk2, Rhoa, Haus5

Identifier: GO:0007051
Synonyms: spindle organisation
Parent terms: is a microtubule cytoskeleton organization; is a cell cycle process
Child terms with annotated genes: meiotic spindle organization (31); mitotic spindle organization (99); astral microtubule organization (15); spindle assembly (114); spindle disassembly (3); spindle elongation (7)
